# primary ciliary dyskinesia 27

Organism: Homo sapiens
Source: GenCC gene-disease validity submissions

Genes (1):
- DRC2 (dynein regulatory complex subunit 2): definitive (autosomal recessive, ClinGen) PMID:23991085 PMID:24094744; strong (autosomal recessive, Labcorp Genetics (formerly Invitae)) PMID:23991085 PMID:24094744; definitive (autosomal recessive, G2P) PMID:23991085 PMID:24094744

Identifier: MONDO:0014215
